GO term: ABC-type oligopeptide transporter activity
Species: Escherichia coli K-12
Database: Gene Ontology annotations
Description: Catalysis of the reaction: ATP + H2O + oligopeptide(out) = ADP + phosphate + oligopeptide(in).
Identifier: GO:0015421
Synonyms: ABC-type oligopeptide transporter; ATP-dependent oligopeptide transmembrane transporter activity
Parent terms: is a oligopeptide transmembrane transporter activity; is a ABC-type transporter activity
Aspect: molecular function
Evidence codes: IEA electronic annotation; IMP mutant phenotype

Genes annotated directly (4):
- oppF (murein tripeptide ABC transporter/oligopeptide ABC transporter ATP binding subunit OppF): enables, IEA
- oppD (murein tripeptide ABC transporter/oligopeptide ABC transporter ATP binding subunit OppD): enables, IEA
- yejF (oligopeptide ABC transporter ATP binding subunit YejF): enables, IEA
- yejA (oligopeptide ABC transporter periplasmic binding protein YejA): enables, IMP PMID:21602342
